Organism: Schizosaccharomyces pombe
Source: PomBase single-locus phenotype annotations

Genes whose perturbation gives this phenotype (5):
- scw1 (RNA-binding protein Scw1): scw1-1 (unknown, Not assayed or wild type, microscopy) PMID:12242222; scw1delta (deletion, microscopy) PMID:12242222
- pht1 (histone H2A.Z-like protein Pht1): pht1delta (deletion, microscopy) PMID:7808414
- pas1 (cyclin Pas1): pas1delta (deletion, microscopy) PMID:23697806
- mkh1 (MEK kinase (MEKK) Mkh1): mkh1delta (deletion, microscopy) PMID:9199286
- cbf11 (DNA-binding transcription factor, CBF1/Su(H)/LAG-1 family Cbf11): cbf11delta (deletion, cell growth assay) PMID:19101542

Phenotype: irregular colony morphology
A colony morphology phenotype in which the outline of a colony growing on a solid surface is not symmetrical.
Identifier: FYPO:0001404
Parent terms: is a abnormal colony morphology
